Organism: Nakaseomyces glabratus CBS 138
Source: Gene Ontology annotations
Aspect: cellular component
Evidence codes: IEA electronic annotation

Genes annotated directly (2):
- CAGL0D02244g: located in, IEA
- CAGL0K05731g: located in, IEA

GO term: linear element
A proteinaceous scaffold associated with fission yeast chromosomes during meiotic prophase. Linear elements consist of a protein complex, LinE, with four main structural components (Rec10, Rec25, Rec27, and Mug20 in S. pombe) associated with chromatin. The resulting structure is related to but not equivalent to the synaptonemal complex.
Identifier: GO:0030998
Parent terms: is a synaptonemal structure
